# response to corticosterone

Organism: Mus musculus
Source: Gene Ontology annotations
Aspect: biological process
Evidence codes: IEA electronic annotation; IMP mutant phenotype; ISO sequence orthology

Any process that results in a change in state or activity of a cell or an organism (in terms of movement, secretion, enzyme production, gene expression, etc.) as a result of a corticosterone stimulus. Corticosterone is a 21 carbon steroid hormone of the corticosteroid type, produced in the cortex of the adrenal glands. In many species, corticosterone is the principal glucocorticoid, involved in regulation of fuel metabolism, immune reactions, and stress responses.

Genes annotated directly (1):
- Comt (catechol-O-methyltransferase): acts upstream of or within, IMP PMID:19770404; IMP PMID:22192380

Genes annotated directly: involved in, IEA (17):
- Aanat (arylalkylamine N-acetyltransferase)
- Agtr1a (angiotensin II receptor, type 1a)
- Avpr1a (arginine vasopressin receptor 1A)
- Calm1 (calmodulin 1)
- Calm2 (calmodulin 2)
- Calm3 (calmodulin 3)
- Cartpt (CART prepropeptide)
- Ccnd1 (cyclin D1)
- Crh (corticotropin releasing hormone)
- Fos (Fos proto-oncogene, AP-1 transcription factor subunit)
- Fosb (Fos B proto-oncogene, AP-1 transcription factor subunit)
- Nefl (neurofilament, light polypeptide)
- Ntrk3 (neurotrophic tyrosine kinase, receptor, type 3)
- Prkn (parkin RBR E3 ubiquitin protein ligase)
- Star (steroidogenic acute regulatory protein)
- Trh (thyrotropin releasing hormone)
- Ucn3 (urocortin 3)

Genes annotated directly: involved in, ISO (4):
- Nr3c1 (nuclear receptor subfamily 3, group C, member 1)
- Htr7 (5-hydroxytryptamine (serotonin) receptor 7)
- Nr3c2 (nuclear receptor subfamily 3, group C, member 2)
- Hdac6 (histone deacetylase 6)

Further genes annotated to more specific terms (2):
Foxo3, Npas4

Identifier: GO:0051412
Synonyms: response to corticosterone stimulus
Parent terms: is a response to glucocorticoid; is a response to mineralocorticoid; is a response to alcohol; is a response to ketone
Child terms with annotated genes: cellular response to corticosterone stimulus (2)
